Organism: Rattus norvegicus
Source: miEAA, GO Annotations indirect mature

microRNAs (9):
- rno-let-7d-3p
- rno-miR-193b-3p
- rno-miR-203a-3p
- rno-miR-214-3p
- rno-miR-23b-5p
- rno-miR-24-3p
- rno-miR-31a-5p
- rno-miR-350
- rno-miR-503-5p

microRNA set: stem cell differentiation (GO:0048863)
